# serine-type endopeptidase activity

Organism: Saccharomyces cerevisiae S288C
Source: Gene Ontology annotations
Aspect: molecular function
Evidence codes: EXP inferred from experiment; IBA biological aspect of ancestor; IDA direct assay; IEA electronic annotation; IMP mutant phenotype; ISA sequence alignment; NAS non-traceable author statement

Catalysis of the hydrolysis of internal, alpha-peptide bonds in a polypeptide chain by a catalytic mechanism that involves a catalytic triad consisting of a serine nucleophile that is activated by a proton relay involving an acidic residue (e.g. aspartate or glutamate) and a basic residue (usually histidine).

Genes annotated directly (9):
- NMA111 (Nma111p): enables, IMP (part of cellular response to stress; has input ROQ1) PMID:29861160; IEA; IBA
- KEX2 (kexin KEX2): enables, IDA PMID:2646633; IEA; IBA
- PIM1 (ATP-dependent Lon protease PIM1): enables, EXP PMID:35143841; IEA
- PCP1 (rhomboid protease PCP1): enables, IMP PMID:12774122; IMP PMID:20558178; IEA; IBA
- YSP3 (putative subtilisin-like protease YSP3): enables, IEA; IBA; ISA PMID:12455710
- RBD2 (putative rhomboid protease RBD2): enables, IDA (part of membrane protein proteolysis) PMID:41530178; IEA; IBA
- PRB1 (proteinase B): enables, IMP PMID:377296; IMP PMID:385314; IEA; IBA
- RRT12 (Rrt12p): enables, IEA; IBA
- SSY5 (Ssy5p): enables, IMP PMID:16524914; IDA PMID:16778074; IDA (has input STP2) PMID:29661936; IDA (has input STP1) PMID:29661936

Genes annotated directly: enables, IEA (5):
DAP2 IMP1 IMP2 NAN1 SEC11

Complexes and other annotated entities (1):
- Signal peptidase complex: enables, NAS PMID:9148931

Identifier: GO:0004252
Parent terms: is a endopeptidase activity; is a serine-type peptidase activity
